kmn
Homo sapiens, Harmonizome dataset GeneRIF Biological Term Annotations

Set type: biological term
Association: gene-biological term associations from literature-supported statements describing functions of genes
Measurement: association by literature curation

Genes (7):
AURKB, BECN1, CENPA, MIS12, SKA1, SKA2, SKA3
